Disease: progressive myoclonus epilepsy
Species: Saccharomyces cerevisiae S288C
Database: Alliance of Genome Resources disease annotations
Description: A variable age at onset electroclinical syndrome characterized by a relentlessly progressive disease course until death.
Identifier: DOID:891
Synonyms: atypical inclusion body disease; atypical inclusion-body diseases; Biotin-Responsive Encephalopathies; Biotin Responsive Encephalopathy; Familial Progressive Myoclonic Epilepsy; May White syndrome
Parent terms: is a variable age at onset electroclinical syndrome; is a Myoclonic Epilepsies
Child terms with annotated genes: sensory ataxic neuropathy, dysarthria, and ophthalmoparesis (1); progressive myoclonus epilepsy 3 (1); progressive myoclonus epilepsy 6 (1); progressive myoclonus epilepsy 8 (1); MERRF Syndrome (1); Lafora disease (2)
Evidence codes: IEA electronic annotation

Associated genes (1):
- BOS1 (Bos1p): implicated via orthology, IEA based on Membrin (Dme)

Further genes annotated to more specific terms (6):
GSY1, GSY2, LAC1, MIP1, SLM3, WHI2
